Disease: persistent hyperplastic primary vitreous
Species: Caenorhabditis elegans
Database: Alliance of Genome Resources disease annotations
Description: A developmental vitreous disease that is characterized by leukocoria, strabismus and vision loss, caused by failure of primary vitreous and hyaloid vasculature to regress during embryological development.
Identifier: DOID:0060282
Synonyms: persistent fetal vasculature syndrome; persistent hyaloid arteries; Persistent Hyaloid Artery; persistent hyaloid vasculature; persistent hyaloid vasculatures
Parent terms: is a Eye Abnormalities; is a vitreous disease
Evidence codes: IEA electronic annotation

Associated genes (2):
- pvf-1 (Platelet-derived growth factor (PDGF) family profile domain-containing protein): implicated via orthology, IEA based on PDGFB (Hsa)
- lin-32 (Protein lin-32): implicated via orthology, IEA based on ATOH7 (Hsa)
